Gene set: obstructive
Species: Homo sapiens
Database: Harmonizome dataset GeneRIF Biological Term Annotations
Set type: biological term
Association: gene-biological term associations from literature-supported statements describing functions of genes
Measurement: association by literature curation

Genes (294):
IL17F, PON1, BDNF, GSTM1, CHIA, GPT, B3GAT1, NR1I3, GRN, FANCC, APTX, CHRNA5, RXRA, TNFRSF11B, NOS2, GSTT1, MAPK9, CKMT1B, ADM, HAVCR1, PI3, BAX, OSM, MMP12, MUC5B,
NR1I2, TP53, MMP14, EDNRB, CCR5, DEFB1, HSPG2, SLC11A1, PDE4A, HBB, F3, SREBF1, LTC4S, KRT18, S100A9, CCL26, PDGFB, CYP2F1, IL33, ADRB3, CHUK, CYP1A2, TSLP, IL4, IL33R,
SIRT2, SELE, CCL24, FFAR4, SLPI, FABP4, AMH, TRPV4, XRCC4, PTEN, ADAM33, MAPK14, ADORA2B, IFNG, CYP1B1, ALB, SELL, DUOX2, HLA-DQB1, ENO2, TLR5, APOE, PIGR, ORMDL3, KCNMB1,
BCL2, EGFR, LEP, CHRNA3, SFTPA1, CCL2, LBP, AQP5, USP26, S100B, CCL5, CD86, ABCC1, L1CAM, IL17A, ADAMTS13, HTR2C, SCGB1A1, MTHFR, C4A, IL10, MT-CO2, SP1, SPINT1, EDNRA,
CRISP1, TNNT2, OGG1, PRLR, ACTA2, CD40LG, VEGFA, STAT1, GSK3A, PLAUR, PDE4D, F11, TNP1, GSTA1, CXCR1, EPHX1, IL1A, LEPR, CHI3L1, TNC, S100A8, SLC16A4, TIMP1, MIR199A2, ADRB2,
MIR181A1, PLG, HCRT, NOS3, ELN, LCN2, COL4A3, CAMP, MIF, SAA1, CALCA, TIMP3, TNF, TNFRSF1A, GHRL, DDR2, FLRT2, ACE, FAM13A, BAK1, C5AR1, CYP2C9, TNNI3, PTGS2, MIR21,
NTRK1, IL27, AVP, F2, CLCA1, SMAD3, IL1B, TGFB2, HSPA1A, HHIP, HSPD1, LPL, SPP1, RBP4, APLN, HTR2A, KDR, NGF, GABBR1, CXCL14, SREBF2, CXCR2, KLRK1, TREM1, IRS1,
AHSG, SOD2, EDN1, SRXN1, BDKRB1, ADIPOQ, GTF2H4, NTF3, MIR144, DUSP1, XRCC3, GSTO1, HBA1, CFTR, SERPINE2, ICAM1, MMP9, DDR1, SLC2A4, IL16, ABCC4, GSTM3, MMP7, ABCC3, MUC16,
CD14, CHIT1, MCL1, SELP, PPARG, BCL2L1, MAPK1, ADAM29, IL2RA, OLR1, HMOX1, CXCR6, RETN, RNASE3, GC, NR3C1, CD4, IL6, C3AR1, IREB2, FOXP3, IL1RN, HDAC2, IL12B, CTLA4,
MIR199A1, VIP, TLR4, ADRB1, IL2, TGFB1, CD40, CAV1, CCR8, PLA2G2D, TRA, SLC18A3, MIR101-1, NFE2L2, SERPINA1, AGER, HIF1A, VWF, PROC, HSPB1, ITLN1, GH1, CCL11, TACR1, MAPK3,
SFTPD, MMP1, AGT, SLC6A4, CTNNB1, ABCB1, IL18, FOXO3, NR1H4, SFTPB, NPPA, CYP2A6, CXCR3, XRCC1, MBL2, CD63, GSTP1, NOS1, YWHAB, NAT2, DUOX1, CHRNB4, SOD3, IL13, PER1,
PDGFD, TRPC6, ACKR5, COL6A5, IL4R, CRP, CYP1A1, GAD2, TAC1, MMP3, IGF1, CXCL11, NPPB, FGF7, CXCL8, FOXA3, HGF, TLR2, EPO
